Organism: Homo sapiens
Source: DGIdb

Targets (16):
- KCNH2 (potassium voltage-gated channel subfamily H member 2): DTC
- USP1 (ubiquitin specific peptidase 1): DTC
- TARDBP (TAR DNA binding protein): DTC
- RXRA (retinoid X receptor alpha): DTC
- AR (androgen receptor): DTC
- ATXN2 (ataxin 2): DTC
- KISS1R (KISS1 receptor): DTC
- NFKB1 (nuclear factor kappa B subunit 1): DTC
- APAF1 (apoptotic peptidase activating factor 1): DTC
- RORC (RAR related orphan receptor C): DTC
- IDH1 (isocitrate dehydrogenase (NADP(+)) 1): DTC
- ESR1 (estrogen receptor 1): DTC
- HTT (huntingtin): DTC
- TP53 (tumor protein p53): DTC
- RAD52 (RAD52 DNA repair protein): DTC
- NFE2L2 (NFE2 like bZIP transcription factor 2): DTC

Compound: BENZETHONIUM CHLORIDE
